GO term: procollagen-proline 4-dioxygenase activity
Species: Macaca mulatta
Database: Gene Ontology annotations
Description: Catalysis of the reaction: procollagen L-proline + 2-oxoglutarate + O2 = procollagen trans-4-hydroxy-L-proline + succinate + CO2.
Identifier: GO:0004656
Synonyms: procollagen-proline,2-oxoglutarate-4-dioxygenase activity
Parent terms: is a procollagen-proline dioxygenase activity; is a peptidyl-proline 4-dioxygenase activity
Aspect: molecular function
Evidence codes: IBA biological aspect of ancestor; IEA electronic annotation

Genes annotated directly (4):
- P4HB (prolyl 4-hydroxylase subunit beta): contributes to, IEA
- P4HA2 (prolyl 4-hydroxylase subunit alpha 2): enables, IEA; IBA
- P4HA3 (prolyl 4-hydroxylase subunit alpha 3): enables, IBA; IEA
- P4HA1 (prolyl 4-hydroxylase subunit alpha 1): enables, IEA; IBA
